Mus macedonicus: curated Gene Ontology annotations
Source: UniProt-GOA
Evidence codes: ISS sequence or structural similarity

double-stranded RNA binding (molecular function, GO:0003725)
- Oas1b (2'-5'-oligoadenylate synthetase 1 domain-containing protein): enables, ISS

mitochondrial inner membrane (cellular component, GO:0005743)
- Mt-Cyb (Cytochrome b): located in, ISS
